mammary gland involution
Macaca mulatta, Gene Ontology annotations

The tissue remodeling that removes differentiated mammary epithelia during weaning.

Identifier: GO:0060056
Parent terms: is a tissue remodeling; part of mammary gland morphogenesis
Aspect: biological process
Evidence codes: IEA electronic annotation

Genes annotated directly (2):
- NFKB1 (nuclear factor kappa B subunit 1): involved in, IEA
- ELF3 (E74 like ETS transcription factor 3): involved in, IEA
